DCUN1D5 (Homo sapiens): relations recorded in curated interaction databases

DCUN1D5 interacts with ACADVL (BioGRID) [PMID 26906416]; AHNAK (IntAct/BioGRID) [PMID 30021884]; BRD2 (BioGRID) [PMID 30554943]; C3orf18 (BioGRID) [PMID 33961781]; CAND1 (BioGRID) [PMID 24192928, 26906416]; CAPZB (BioGRID) [PMID 35271311]; CD70 (IntAct/BioGRID) [PMID 28514442]; CFTR (IntAct) [PMID 36012204]; CHUK (BioGRID) [PMID 29958295]; COX4I2 (BioGRID) [PMID 33961781]; CUL1 (BioGRID) [PMID 23201271, 24192928, 26906416]; CUL2 (BioGRID) [PMID 23201271, 24192928, 26906416, 28581483]; CUL3 (BioGRID) [PMID 23201271, 24192928, 26906416]; CUL4A (BioGRID) [PMID 23201271, 26906416]; CUL4B (BioGRID) [PMID 23201271, 26906416]; CUL5 (BioGRID) [PMID 23201271, 26906416, 31253590]; CYB5B (BioGRID) [PMID 33961781]; CYCS (BioGRID) [PMID 33961781]; DCAF15 (BioGRID) [PMID 31452512]; DDB1 (BioGRID) [PMID 26906416]; DDB2 (BioGRID) [PMID 37689310]; DYNC1H1 (IntAct) [PMID 32814053]; EEF1AKMT3 (BioGRID) [PMID 33961781]; ELAPOR1 (BioGRID) [PMID 33961781]; FAM177A1 (IntAct/BioGRID) [PMID 26186194, 28514442].
DCUN1D5 interacts with FGFR1OP2 (BioGRID) [PMID 33961781]; FIS1 (BioGRID) [PMID 33961781]; FOXL1 (IntAct/BioGRID) [PMID 25609649]; FOXL2 (IntAct/BioGRID) [PMID 25609649]; FXYD3 (BioGRID) [PMID 33961781]; GNAI3 (IntAct/BioGRID) [PMID 26186194, 28514442, 33961781]; GPR17 (BioGRID) [PMID 33961781]; GSX1 (BioGRID) [PMID 33961781]; GTPBP10 (BioGRID) [PMID 35831314]; GYPA (BioGRID) [PMID 33961781]; H3-3A (BioGRID) [PMID 36089195]; H3-3B (BioGRID) [PMID 36089195]; H3C1 (BioGRID) [PMID 36089195]; H3C10 (BioGRID) [PMID 36089195]; H3C11 (BioGRID) [PMID 36089195]; H3C12 (BioGRID) [PMID 36089195]; H3C2 (BioGRID) [PMID 36089195]; H3C3 (BioGRID) [PMID 36089195]; H3C4 (BioGRID) [PMID 36089195]; H3C6 (BioGRID) [PMID 36089195]; H3C7 (BioGRID) [PMID 36089195]; H3C8 (BioGRID) [PMID 36089195]; HECW2 (BioGRID) [PMID 24163370]; HSCB (IntAct/BioGRID) [PMID 28380382]; HUS1 (IntAct/BioGRID) [PMID 32296183].
DCUN1D5 interacts with IFI27L1 (BioGRID) [PMID 33961781]; JTB (BioGRID) [PMID 33961781]; KLK6 (IntAct) [PMID 32814053]; KRTAP19-7 (BioGRID) [PMID 33961781]; LNX1 (IntAct/BioGRID) [PMID 25416956]; LYPD3 (IntAct/BioGRID) [PMID 26186194, 28514442]; MAPK14 (IntAct/BioGRID) [PMID 26186194, 28514442, 33961781]; NCBP2 (BioGRID) [PMID 35831314]; OPTN (BioGRID) [PMID 33545068]; ORMDL1 (IntAct/BioGRID) [PMID 28514442]; PACC1 (IntAct/BioGRID) [PMID 28514442, 33961781]; PICK1 (IntAct/BioGRID) [PMID 32296183]; PLEKHG4 (IntAct/BioGRID) [PMID 32296183]; PNKD (IntAct/BioGRID) [PMID 26186194, 28514442]; PNO1 (BioGRID) [PMID 35831314]; PPP2R5D (BioGRID) [PMID 35831314]; PRKN (BioGRID) [PMID 35256949]; PTPN1 (BioGRID) [PMID 27432908]; RBX1 (BioGRID) [PMID 24192928, 26906416]; RCHY1 (IntAct/BioGRID) [PMID 21988832]; RICTOR (BioGRID) [PMID 35973513]; RNF111 (IntAct/BioGRID) [PMID 28514442]; RNF7 (BioGRID) [PMID 26906416]; RPL3 (IntAct/BioGRID) [PMID 30021884]; SAC3D1 (BioGRID) [PMID 26344197].
DCUN1D5 interacts with SOCS2 (BioGRID) [PMID 28883622]; SOCS6 (BioGRID) [PMID 28883622]; TEAD2 (IntAct/BioGRID) [PMID 25609649]; TGFA (BioGRID) [PMID 33961781]; TLN2 (BioGRID) [PMID 26344197]; TMEM213 (IntAct/BioGRID) [PMID 28514442]; UBE2F (BioGRID) [PMID 23201271]; UBE2M (BioGRID) [PMID 23201271, 24192928, 26906416, 28581483]; UBL7 (BioGRID) [PMID 26344197].